Set: C10
Species: Homo sapiens
Database: Enrichr library DepMap CRISPR GeneDependency CellLines 2023
Set type: genes whose CRISPR knockout reduces the fitness of a cancer cell line
Resource: https://depmap.org/

Genes (114):
ADAM11, AK2, AMBRA1, AQP7, AVPR1A, BAP1, BRMS1, BRPF1, CA5A, CABP4, CACNB3, CD3D, CDK6, CERS2, COIL, CTDNEP1, CTRB2, CUL2, CWC25, DNAJC19, DNPEP, DUXA, EML4, EPS8L3, FBLIM1,
GLIPR1L1, GMNN, GOLGA8R, GTSE1, HAX1, HJV, HMGN1, ICE2, IFITM2, INTS14, ITGAV, ITGB5, KATNB1, KCNA10, KIAA1143, KLF17, KRAS, KRT79, KRTAP10-9, KRTAP5-1, LRRC37B, MAPK1IP1L, MBTPS2, MDM2, MED7,
METTL15, MKRN1, MPPE1, MXRA7, MYBL2, MYO1H, NACA2, NCOA4, NDUFA9, NEU2, NMUR1, NPEPPS, NUTM2A, OLFML3, OR10A4, OR1D5, OR1E2, OR4C46, OR4K1, OR51I2, OTUD5, PC, PCNP, PDZD4, PDZK1IP1,
PIGH, PRAMEF20, PRR30, PRRC2A, PRSS50, RAB42, RCC1L, RNF123, RNF212B, RTN3, SDHAF2, SETD2, SHLD2, SLC25A5, SLC4A5, SOCS5, SQLE, SREBF1, SSBP3, STX4, STXBP3, SYNDIG1L, SYT7, TACC3, TNNT2,
TOR2A, TOX4, TUBB4B, UBE2H, UBR5, USP18, VPS16, WDR26, WDR73, WDR88, YWHAG, ZC3H13, ZC3H3, ZNF536
